Organism: Danio rerio
Source: Gene Ontology annotations
Aspect: biological process
Evidence codes: IBA biological aspect of ancestor; IEA electronic annotation; IGI genetic interaction; IMP mutant phenotype; ISS sequence or structural similarity

Genes annotated directly (11):
- bloc1s2 (biogenesis of lysosomal organelles complex 1 subunit 2): acts upstream of or within, IMP PMID:27719760
- chac1 (ChaC glutathione specific gamma-glutamylcyclotransferase 1): involved in, ISS
- dlk2 (delta like non-canonical Notch ligand 2): acts upstream of or within, IMP PMID:22068159 | involved in, IEA
- fbxw7 (F-box and WD repeat domain containing 7): acts upstream of or within, IMP PMID:22554084
- gpr183a (G protein-coupled receptor 183a): acts upstream of or within, IGI with arrb1 PMID:26358189; IMP PMID:26358189
- mettl3 (methyltransferase like 3): acts upstream of or within, IMP PMID:28869969 | involved in, IMP PMID:28869969
- nedd4a (NEDD4 E3 ubiquitin protein ligase a): acts upstream of or within, IMP PMID:26358189
- neurod1 (neuronal differentiation 1): acts upstream of or within, IMP PMID:26580854
- numbl (NUMB like endocytic adaptor protein): acts upstream of or within, IGI with dld PMID:16701985
- si:ch211-194k22.8 (si:ch211-194k22.8): involved in, IEA
- ythdf2 (YTH N6-methyladenosine RNA binding protein F2): acts upstream of or within, IMP PMID:28869969 | involved in, IMP PMID:28869969

Genes annotated directly: involved in, IBA (7):
- hif1an (hypoxia inducible factor 1 subunit alpha inhibitor)
- dld (deltaD)
- dlc (deltaC)
- nrarpb (NOTCH regulated ankyrin repeat protein b)
- dla (deltaA)
- dlb (deltaB)
- nrarpa (NOTCH regulated ankyrin repeat protein a)

GO term: negative regulation of Notch signaling pathway
Any process that stops, prevents, or reduces the frequency, rate or extent of the Notch signaling pathway.
Identifier: GO:0045746
Synonyms: down regulation of Notch signaling pathway; down-regulation of Notch signaling pathway; downregulation of Notch signaling pathway; negative regulation of N signaling pathway; negative regulation of N signalling pathway; negative regulation of Notch signalling pathway
Parent terms: is a regulation of Notch signaling pathway; is a negative regulation of signal transduction
Regulates: negatively regulates Notch signaling pathway
